Organism: Mus musculus
Source: miEAA, miRTarBase mature

microRNAs (4):
mmu-miR-495-3p, mmu-miR-7b-5p, mmu-miR-1192, mmu-miR-340-5p

microRNA set: Scmh1
